alpha-1,4-glucosidase activity
Xenopus tropicalis, Gene Ontology annotations

Catalysis of the hydrolysis of terminal, non-reducing alpha-(1->4)-linked alpha-D-glucose residues with release of alpha-D-glucose.

Identifier: GO:0004558
Parent terms: is a alpha-glucosidase activity
Aspect: molecular function
Evidence codes: IBA biological aspect of ancestor; IEA electronic annotation

Genes annotated directly (3):
- gaa (alpha glucosidase): enables, IEA; IBA
- ganc (glucosidase alpha, neutral C): enables, IEA; IBA
- si (sucrase-isomaltase): enables, IEA; IBA
